Compound: CAPSAZEPINE
Species: Homo sapiens
Database: DGIdb

Targets (21):
- ALDH1A1 (aldehyde dehydrogenase 1 family member A1): DTC
- ALOX15B (arachidonate 15-lipoxygenase type B): DTC
- BAZ2B (bromodomain adjacent to zinc finger domain 2B): DTC
- CBX1 (chromobox 1): DTC
- CYP1A2 (cytochrome P450 family 1 subfamily A member 2): DTC
- CYP2C19 (cytochrome P450 family 2 subfamily C member 19): DTC
- CYP2C9 (cytochrome P450 family 2 subfamily C member 9): DTC
- CYP2D6 (cytochrome P450 family 2 subfamily D member 6 (gene/pseudogene)): DTC
- CYP3A4 (cytochrome P450 family 3 subfamily A member 4): DTC
- DRD1 (dopamine receptor D1): DTC
- EHMT2 (euchromatic histone lysine methyltransferase 2): DTC
- GMNN (geminin DNA replication inhibitor): DTC
- HPGD (15-hydroxyprostaglandin dehydrogenase): DTC
- HSD17B10 (hydroxysteroid 17-beta dehydrogenase 10): DTC
- IDH1 (isocitrate dehydrogenase (NADP(+)) 1): DTC
- KDM4A (lysine demethylase 4A): DTC
- KDM4E (lysine demethylase 4E): DTC
- MAPT (microtubule associated protein tau): DTC
- MPHOSPH8 (M-phase phosphoprotein 8): DTC
- RGS4 (regulator of G protein signaling 4): DTC
- TRPV1 (transient receptor potential cation channel subfamily V member 1): blocker; DTC, GuideToPharmacology
